Compound: PAD-PF2
Species: Homo sapiens
Database: Probes & Drugs

Targets (4):
- PADI1 (peptidyl arginine deiminase 1): inhibitor
- PADI2 (peptidyl arginine deiminase 2): inhibitor
- PADI3 (peptidyl arginine deiminase 3): inhibitor
- PADI4 (peptidyl arginine deiminase 4): inhibitor
